Set: FHL3
Species: Homo sapiens
Database: Enrichr library BioPlex 2017
Set type: proteins that physically interact with the named protein or belong to its complex
Resource: http://bioplex.hms.harvard.edu/

Genes (22):
TJAP1, RBMS1, ZMYM6, MTUS1, SLIRP, SHKBP1, AMOTL1, QSER1, COBL, LARP4B, KCTD3, ZNF512B, ZBTB21, HIPK1, ZYX, PABIR1, CCAR1, MRTFB, BRIP1, MAP7D2, PABIR2, SENP6
